Organism: Drosophila melanogaster
Source: FlyEnrichr library GO Biological Process 2018
Set type: genes annotated to a Gene Ontology biological process

Genes (36):
Atg7, Axn, ben, BI-1, BNIP3, Cbl, Ccn, CG15120, CG17349, DCAF12, Debcl, Dronc, H, Hipk, ix, Jra, l(3)psg2, Mdh2, MED24, Men, NT1, Pak, POSH, Pvf1, Rab32,
Rbf, Rheb, Sarm, sas, Sec61alpha, spin, spz5, Tie, Uba1, velo, wg

Gene set: regulation of cell death (GO:0010941)
